cellular response to carbon dioxide
Candida albicans SC5314, Gene Ontology annotations

Any process that results in a change in state or activity of a cell (in terms of movement, secretion, enzyme production, gene expression, etc.) as a result of a carbon dioxide (CO2) stimulus.

Identifier: GO:0071244
Parent terms: is a response to carbon dioxide; is a cellular response to oxygen-containing compound
Aspect: biological process
Evidence codes: IBA biological aspect of ancestor; IMP mutant phenotype

Genes annotated directly (9):
- RCA1 (Rca1p): acts upstream of or within, IMP PMID:22253597
- NCE103 (carbonate dehydratase): involved in, IBA
- CYR1 (adenylate cyclase): acts upstream of or within, IMP PMID:21124988; IMP PMID:16303561
- FGR3 (Fgr3p): acts upstream of or within, IMP PMID:26112173
- PDE2 (3',5'-cyclic-nucleotide phosphodiesterase): acts upstream of or within, IMP PMID:22621896
- PTC2 (type 2C protein phosphatase): acts upstream of or within, IMP PMID:30647154
- UME6 (Zn(II)2Cys6 transcription factor UME6): acts upstream of or within, IMP PMID:30647154
- GRR1 (SCF ubiquitin ligase complex subunit): acts upstream of or within, IMP PMID:30647154
- SSN3 (cyclin-dependent serine/threonine protein kinase): acts upstream of or within, IMP PMID:30647154
